# endothelin receptor activity

Organism: Xenopus tropicalis
Source: Gene Ontology annotations
Aspect: molecular function
Evidence codes: IBA biological aspect of ancestor; IEA electronic annotation

Combining with endothelin and transmitting the signal across the membrane by activating an associated G-protein; promotes the exchange of GDP for GTP on the alpha subunit of a heterotrimeric G-protein complex.

Genes annotated directly (3):
- ednrb2 (endothelin receptor B subtype 2): enables, IEA; IBA
- ednrb (endothelin receptor type B): enables, IEA; IBA
- ednra (endothelin receptor type A): enables, IEA; IBA

Identifier: GO:0004962
Parent terms: is a G protein-coupled peptide receptor activity
